snap receptor activity
Homo sapiens, Harmonizome dataset GO Molecular Function Annotations

Acting as a marker to identify a membrane and interacting selectively with one or more SNAREs on another membrane to mediate membrane fusion. (Gene Ontology, GO_0005484)

Link: http://amigo.geneontology.org/amigo/term/GO:0005484
Set type: molecular function
Association: gene-molecular function associations from curated gene annotations
Measurement: association by literature curation

Genes (37):
BET1L, BNIP1, GOSR1, GOSR2, SEC22A, SEC22C, SNAP23, SNAP25, SNAP29, SNAP47, STX10, STX11, STX12, STX16, STX17, STX18, STX19, STX1A, STX1B, STX2, STX3, STX4, STX5, STX6, STX7,
STX8, TSNARE1, VAMP1, VAMP2, VAMP3, VAMP4, VAMP5, VAMP7, VAMP8, VTI1A, VTI1B, YKT6
